Transcription factor: E2F7 (E2F transcription factor 7)
Species: Homo sapiens
Database: ChEA3 tissue library, circulatory
Content: genes co-expressed with the factor in samples of this tissue

Co-expressed genes (300):
ZNF185, PLEKHB2, ZNF175, HS6ST3, ZDHHC5, DHDDS, NRIP3, ANKRD52, PDCD1LG2, ADTRP, IL36A, CAP1, ADIPOR1, RP11-241F15.7, ATOSB, INSYN2B, NCEH1, GNPNAT1, GABRA6, SERPINB8, ELOA, ATP6V1D, POLR3A, SLC36A1, DCBLD2,
ITGA2, TSLIG3A, MARCHF4, MTMR2, CCIN, CORO1C, IL13RA2, CDCP1, SLC25A20, RGS4, NCR3LG1, FOLR3, LRRC4B, ADK, WSB2, CD59, OCRL, CAPN2, RP11-1281K21.1, SRXN1, SNX18P26, ETV5, NIPA2, GRB14, PSMD2,
MSANTD3, HEY2, WDR1, SLC9B2, ULBP2, RP11-241F15.1, NCS1, ELOVL1, OR7E12P, MYADM, MLLT11, RP11-73M18.2, SYT9, MTPN, KCNQ5, AC008522.1, SLC71A2, HPSE, POLR1A, SNX18P12, SLC16A9, PCYT1A, TMEM9B, BAK1, MAP7D2,
CCND1, SLC20A1, NRCAM, MRGPRX2, SLC35B4, GAB4, SPRED3, TMBIM1, SPOCK1, CDH4, RGMB, SCFD2, HMOX1, INSC, ARSK, SMURF2, SEMA4F, BMP2, AHSA1, ZMPSTE24, KRTAP4-8, ANKRD20A9P, MTRF1L, OFD1P2Y, DDAH1,
NPC1, SLC38A7, ZNF705G, SPATS2, BMAL2, TM7SF3, SACK1G, PDPK1, RP11-111F5.2, GPAT4, MMP1, M6PR, CRYBA2, QDPR, MAPRE1, GLTP, ARSJ, FERMT1, PITRM1, SPRY2, NOMO2, MYH16, NUS1, NDUFAF1, PERP,
IL11, FGF5, RP11-761N21.2, SSR3, RP11-757O6.6, WASHC5, ACOT7, PLEK2, DPY19L1, C10orf88, SRPRA, NOL6, WDCP, UAP1, CEP170, ABCC11, FARSB, GUCY2F, ZIK1, FURIN, SLC9A6, RSU1, TPMT, XYLB, LRP12,
DERL1, ULBP3, SGPL1, RTN4, GPR87, PIGW, TPRG1L, TSBP1, B4GALT6, ODC1, ZWILCH, PTPRK, ITGA5, ULBP1, KIAA1549L, MFAP3L, RP11-466G12.2, ITGB1, KLC2, PEA15, CHST3, SVIP, ZFP69B, RECQL, FAM81B,
ALG8, IDS, MICB, NR1I2, SH3RF1, CD276, YWHAH, RALA, MARS2, APCDD1L, ZNF804A, OR6M1, UBE2Q2P11, NDST1, PSME3, BNC1, CTPS1, TMEM171, ICMT, HMGA2, ZNF833P, EMC1, RAB7A, MICAL2, CERS2,
TBPL1, CKAP4, PIP4K2C, HIGD1A, OGFOD1, ADAM19, LAMP2, CCDC9B, MGAT2, PLA2G4A, PLAA, CGB7, AMTN, HCCS, CTD-2313D3.1, GALNT6, INA, UCHL3, VAMP3, MAP2K1, ENTPD6, SRD5A3, MTF1, DHX57, SMAGP,
VN1R110P, GBA1, SIGMAR1, UTP25, NOMO1, BOLA3, KLHL1, KRT79, DDA1, LANCL2, ALOXE3, YKT6, ELOVL4, EDA2R, NTM, SNCB, PRPF4, USB1, TAF13, IPO13, PEX19, KMT5A, ARF4, TRPV2, KIFBP,
FKBP14, POP1, VPS26A, IQCJ-SCHIP1, MSN, KPLCE, TNFRSF12A, RNF14, RASSF3, AMMECR1LP1, FUCA2, SELENOT, DAW1, DIAPH3, GARS1, RP11-1223D19.2, MAGEE1, MIEF1, GMNC, SLC35C1, SMURF1, PCDHB2, AIDA, ESM1, CD44,
MAP4K4, ARHGAP22, ZNF215, RAB3B, TUBB2A, PTPN9, DPP3, AREL1, GET1, MZT1, STT3B, TUBB6, POMGNT1, HARBI1, IGF2BP3, PAQR3, BP-2171C21.6, TYW1, GDI1, ISG20L2, GTF2E2, RP11-359E7.3, AXL, CDH2, SRPRB
